Organism: Homo sapiens
Source: Rat Genome Database disease ontology annotations
Evidence codes: IEP expression pattern

Genes annotated directly (3):
- MMP1 (matrix metallopeptidase 1): IEP PMID:16164636
- MMP2 (matrix metallopeptidase 2): IEP PMID:16164636
- MMP3 (matrix metallopeptidase 3): IEP PMID:16164636

Disease: immunoglobulin light chain amyloidosis
An amyloidosis that is characterized by misfolded and aggregated amyloidogenic immunoglobulin light chains produced by marrow clonal plasma cells.
Identifier: DOID:0080933
Synonyms: AL amyloidosis; light chain amyloidosis; Primary AL amyloidosis; primary amyloid; Primary Amyloidosis; Primary systemic AL amyloidosis
Parent terms: is a heart disease; is a liver disease; is a kidney disease; is a inherited metabolic disorder; is a amyloidoma; is a amyloidosis
